microRNA set: NONHSAG039624
Species: Homo sapiens
Database: miEAA, NPInter mature

microRNAs (36):
- hsa-miR-1197
- hsa-miR-129-2-3p
- hsa-miR-129-5p
- hsa-miR-133b
- hsa-miR-134-5p
- hsa-miR-135b-5p
- hsa-miR-144-3p
- hsa-miR-149-3p
- hsa-miR-152-3p
- hsa-miR-18b-5p
- hsa-miR-216a-3p
- hsa-miR-217-5p
- hsa-miR-224-5p
- hsa-miR-27b-3p
- hsa-miR-296-3p
- hsa-miR-3118
- hsa-miR-326
- hsa-miR-330-3p
- hsa-miR-342-3p
- hsa-miR-346
- hsa-miR-34a-3p
- hsa-miR-34c-5p
- hsa-miR-3681-3p
- hsa-miR-377-3p
- hsa-miR-449a
- hsa-miR-449b-3p
- hsa-miR-455-3p
- hsa-miR-491-3p
- hsa-miR-501-3p
- hsa-miR-502-5p
- hsa-miR-503-3p
- hsa-miR-6893-3p
- hsa-miR-744-3p
- hsa-miR-760
- hsa-miR-877-3p
- hsa-miR-93-3p
